Rpd3L-Expanded complex
Bos taurus, Gene Ontology annotations

A protein complex that contains a histone deacetylase and is part of the chromatin remodeling machinery. In Saccharomyces cerevisiae this complex contains the Rpd3p, Sin3p, Ume1p, Pho23p, Sap30p, Sds3p, Cti6p, Rxt2p, Rxt3p, Dep1p, Ume6p, Ash1p, Dot6p, Snt1, Sif2p, Set3p, Hos2p, Tos4p and Tod6p proteins.

Identifier: GO:0070210
Synonyms: Clr6-LE complex
Parent terms: is a histone deacetylase complex; part of nuclear chromosome; part of chromatin
Aspect: cellular component
Evidence codes: IBA biological aspect of ancestor

Genes annotated directly (2):
- SETD5 (SET domain containing 5): part of, IBA
- KMT2E (lysine methyltransferase 2E (inactive)): part of, IBA
